# regulation of respiratory gaseous exchange by nervous system process

Organism: Homo sapiens
Source: Gene Ontology annotations
Aspect: biological process
Evidence codes: IBA biological aspect of ancestor; IEA electronic annotation; ISS sequence or structural similarity

A process carried out by the nervous system that is required for the proper control of respiratory gaseous exchange. This process occurs in the respiratory center of the brain in vertebrates.

Genes annotated directly (6):
- NLGN2 (neuroligin 2): involved in, ISS
- NLGN3 (neuroligin 3): involved in, ISS
- ATP1A2 (ATPase Na+/K+ transporting subunit alpha 2): acts upstream of or within, ISS
- PHOX2B (paired like homeobox 2B): involved in, ISS; IEA
- TSHZ3 (teashirt zinc finger homeobox 3): involved in, ISS; IBA
- ADORA1 (adenosine A1 receptor): involved in, IEA

Identifier: GO:0002087
Synonyms: neurological control of breathing; regulation of respiratory gaseous exchange by neurological system process
Parent terms: is a regulation of respiratory system process; is a nervous system process
